decreased cell adhesion in neuroectoderm
Xenopus laevis, Xenbase phenotype annotations

A decreased occurrence of cell adhesion in neuroectoderm.

Identifier: XPO:0141359

Genes whose perturbation gives this phenotype (2):
- pqbp1.L (polyglutamine binding protein 1 L homeolog): morpholino injection PMID:25209246
- pqbp1.S (polyglutamine binding protein 1 S homeolog): morpholino injection PMID:25209246
